microRNA set: O-glycan processing (GO:0016266)
Species: Mus musculus
Database: miEAA, GO Annotations indirect mature

microRNAs (20):
- mmu-miR-377-3p
- mmu-miR-743b-3p
- mmu-miR-466o-3p
- mmu-let-7b-5p
- mmu-miR-425-5p
- mmu-miR-362-3p
- mmu-miR-466i-3p
- mmu-miR-743a-3p
- mmu-miR-17-5p
- mmu-miR-466f-3p
- mmu-miR-26a-5p
- mmu-miR-362-5p
- mmu-miR-329-3p
- mmu-miR-466m-3p
- mmu-miR-9-5p
- mmu-miR-466h-3p
- mmu-miR-505-3p
- mmu-miR-24-3p
- mmu-miR-149-5p
- mmu-miR-19b-3p
